Organism: Xenopus tropicalis
Source: Alliance of Genome Resources disease annotations
Evidence codes: IEA electronic annotation

Associated genes (1):
- por (P450 (cytochrome) oxidoreductase): implicated via orthology, IEA based on POR (Hsa)

Disease: Antley-Bixler syndrome with disordered steroidogenesis
An Antley-Bixler syndrome that is characterized at birth or prenatally by malformations and deformities affecting the majority of the skeleton and other areas of the body with autosomal recessive inheritance of the FGFR2 gene.
Identifier: DOID:0050462
Synonyms: ABS1; Antley-Bixler syndrome, autosomal dominant; Antley-Bixler syndrome like phenotype with disordered steroidogenesis; Antley-Bixler Syndrome with Genital Anomalies and Disordered Steroidogenesis; Congenital Adrenal Hyperplasia Due To Apparent Combined P450c17 and P450c21 Deficiency; POR deficiency
Parent terms: is a autosomal recessive disease; is a Antley-Bixler syndrome; is a Urogenital Abnormalities
